# Biotinidase deficiency

Organism: Homo sapiens
Source: Enrichr library Jensen DISEASES
Set type: genes associated with a disease
Resource: http://diseases.jensenlab.org/

Genes (9):
ACADL, ACADM, ACADVL, ACY1, BTD, EIF2B4, HLCS, MCCC2, PC
